Disease: adult-onset type II citrullinemia
Species: Caenorhabditis elegans
Database: Alliance of Genome Resources disease annotations
Description: A citrullinemia characterized by the sudden onset of various neuropsychologic symptoms such as disorientation, abnormal behavior, convulsions, and coma due to hyperammonemia that has material basis in homozygous or compound heterozygous mutation in the SLC25A13 gene on chromosome 7q21.
Identifier: DOID:0070342
Synonyms: AACD; Adult-Onset Citrullinemia Type 2; CDAA; citrin deficiency, adolescent- or adult-onset; CTLN2; Late-Onset Citrullinemia
Parent terms: is a Citrullinemia Type 2
Evidence codes: IEA electronic annotation

Associated genes (1):
- K02F3.2 (putative calcium-binding mitochondrial carrier K02F3.2): implicated via orthology, IEA based on SLC25A13 (Hsa)
